peripheral nervous system (part 3 of 4)
Mus musculus, Alliance of Genome Resources curated wild-type expression

Identifier: EMAPA:16665
Parent terms: part of nervous system
Child terms with annotated genes: spinal component of peripheral nervous system (3936); autonomic nervous system (930); peripheral nerve trunk (66); tail peripheral nervous system (75); enteric nervous system (314); peripheral nervous system ganglion (3883); peripheral nerve (288); femoral nerve (4); spinal ganglion or nerve (3805); somatic nervous system (2); peripheral nerve fiber (7)
Aspect: anatomical structure
Further genes annotated only to more specific terms: 2612

Genes expressed here, continued:
- Lynx1: (TS22, RNA in situ) PMID:14681479
- Lypla1: (TS28, knock-in reporter) PMID:24194600
- Lypla2: (TS22, RNA in situ) PMID:14681479
- Lztr1: (TS22, RNA in situ) PMID:14681479
- Macir: (TS28, knock-in reporter) PMID:24194600
- Macroh2a1: (TS22, RNA in situ) PMID:14681479
- Mafb: (TS22, RNA in situ) PMID:14681479
- Mafg: (TS22, RNA in situ) PMID:14681479
- Mag: (TS28, knock-in reporter) PMID:24194600
- Mageh1: (TS22, RNA in situ) PMID:14681479
- Mal: (TS23, RNA in situ) PMID:21267068
- Man1a2: (TS22, RNA in situ) PMID:14681479
- Man2b1: (TS22, RNA in situ) PMID:14681479
- Mansc1: (TS22, RNA in situ) PMID:14681479
- Maoa: (TS22, RNA in situ) PMID:14681479
- Maob (monoamine oxidase B): (TS22, RNA in situ) PMID:14681479
- Map1b: (TS23, RNA in situ) PMID:21267068
- Map2k1: (TS22, RNA in situ) PMID:14681479
- Map2k2 (mitogen-activated protein kinase kinase 2): (TS22, RNA in situ) PMID:14681479
- Map2k3: (TS22, RNA in situ) PMID:14681479
- Map2k4: (TS22, RNA in situ) PMID:14681479
- Map2k6: (TS22, RNA in situ) PMID:14681479
- Map3k12: (TS23, immunohistochemistry) PMID:15749080; (TS22, immunohistochemistry) PMID:15749080; 1 more
- Map3k14: (TS22, RNA in situ) PMID:14681479
- Map3k2: (TS22, RNA in situ) PMID:14681479
- Map3k5: (TS22, RNA in situ) PMID:14681479
- Map3k7 (mitogen-activated protein kinase kinase kinase 7): (TS28, knock-in reporter) PMID:24194600
- Map4k3: (TS22, RNA in situ) PMID:14681479
- Mapk1: (TS22, RNA in situ) PMID:14681479
- Mapk11: (TS28, knock-in reporter) PMID:24194600
- Mapk3: (TS22, RNA in situ) PMID:14681479
- Mapk6: (TS22, RNA in situ) PMID:14681479
- Mapk8ip2: (TS22, RNA in situ) PMID:14681479
- Mapkap1: (TS28, knock-in reporter) PMID:24194600
- Mapkbp1: (TS22, RNA in situ) PMID:14681479; (TS28, knock-in reporter) PMID:24194600
- Marcksl1: (TS22, RNA in situ) PMID:14681479
- Mars1: (TS22, RNA in situ) PMID:14681479
- Mars2: (TS28, knock-in reporter) PMID:24194600
- Marveld2 (MARVEL (membrane-associating) domain containing 2): (TS28, knock-in reporter) PMID:24194600
- Mast3: (TS28, knock-in reporter) PMID:24194600
- Mat1a (methionine adenosyltransferase 1A): (TS22, RNA in situ) PMID:14681479
- Mau2: (TS22, RNA in situ) PMID:14681479
- Maz (MYC-associated zinc finger protein (purine-binding transcription factor)): (TS22, RNA in situ) PMID:14681479
- Mboat2 (membrane bound O-acyltransferase domain containing 2): (TS22, RNA in situ) PMID:14681479
- Mboat7: (TS28, knock-in reporter) PMID:24194600; (TS22, RNA in situ) PMID:14681479
- Mbp: (TS19, RNA in situ) PMID:9736652
- Mccc1 (methylcrotonoyl-Coenzyme A carboxylase 1 (alpha)): (TS22, RNA in situ) PMID:14681479
- Mcf2l: (TS24, RNA in situ) PMID:15226823
- Mcm5: (TS22, RNA in situ) PMID:14681479
- Mcrs1: (TS28, knock-in reporter) PMID:24194600
- Mdh1: (TS22, RNA in situ) PMID:14681479
- Mdh2: (TS22, RNA in situ) PMID:14681479
- Mdp1: (TS28, knock-in reporter) PMID:24194600
- Me1: (TS22, RNA in situ) PMID:14681479
- Me2 (malic enzyme 2, NAD(+)-dependent, mitochondrial): (TS22, RNA in situ) PMID:14681479
- Me3: (TS22, RNA in situ) PMID:14681479
- Mecom: (TS22, RNA in situ) PMID:14681479
- Mecp2 (methyl CpG binding protein 2): (TS22, RNA in situ) PMID:14681479
- Med11: (TS28, knock-in reporter) PMID:24194600
- Med14: (TS22, RNA in situ) PMID:14681479
- Mef2c: (TS22, RNA in situ) PMID:14681479
- Meis2: (TS22, RNA in situ) PMID:14681479
- Memo1: (TS22, RNA in situ) PMID:14681479
- Metrn: (TS15, RNA in situ) PMID:15085178
- Mettl16: (TS28, knock-in reporter) PMID:24194600
- Mfng: (TS22, RNA in situ) PMID:14681479
- Mfsd8: (TS28, knock-in reporter) PMID:24194600
- Mgat3: (TS22, RNA in situ) PMID:14681479
- Mgat4a: (TS22, RNA in situ) PMID:14681479
- Mgat4b: (TS22, RNA in situ) PMID:14681479
- Mgll: (TS22, RNA in situ) PMID:14681479
- Mgst1: (TS22, RNA in situ) PMID:14681479
- Mgst3: (TS22, RNA in situ) PMID:14681479
- Miat: (TS24, RNA in situ) PMID:15226823
- Micu1 (mitochondrial calcium uptake 1): (TS28, knock-in reporter) PMID:24194600
- Mid2: (TS22, RNA in situ) PMID:14681479
- Mif: (TS22, RNA in situ) PMID:14681479
- Minpp1: (TS22, RNA in situ) PMID:14681479
- Mki67: (TS22, RNA in situ) PMID:14681479
- Mknk1: (TS22, RNA in situ) PMID:14681479
- Mlx: (TS28, knock-in reporter) PMID:24194600
- Mlycd: (TS22, RNA in situ) PMID:14681479
- Mmgt2 (membrane magnesium transporter 2): (TS28, knock-in reporter) PMID:24194600
- Mmp15: (TS22, RNA in situ) PMID:14681479; (TS28, knock-in reporter) PMID:24194600
- Mmp16: (TS28, knock-in reporter) PMID:24194600
- Mmp28: (TS23, immunohistochemistry) PMID:17823957
- Mob2: (TS28, knock-in reporter) PMID:24194600
- Mogs: (TS28, knock-in reporter) PMID:24194600
- Mrm3: (TS28, knock-in reporter) PMID:24194600
- Mrpl18: (TS28, knock-in reporter) PMID:24194600
- Mrpl22: (TS28, knock-in reporter) PMID:24194600
- Mrpl51: (TS28, knock-in reporter) PMID:24194600
- Mrpl58 (mitochondrial ribosomal protein L58): (TS28, knock-in reporter) PMID:24194600
- Mrps18c: (TS28, knock-in reporter) PMID:24194600
- Mrps25: (TS28, knock-in reporter) PMID:24194600
- Ms4a3: (TS23, immunohistochemistry) PMID:15704002
- Msmo1: (TS22, RNA in situ) PMID:14681479
- Msra: (TS22, RNA in situ) PMID:14681479
- Msto1: (TS22, RNA in situ) PMID:14681479
- mt-Atp6: (TS22, RNA in situ) PMID:14681479
- mt-Co3: (TS22, RNA in situ) PMID:14681479
- Mtcl3: (TS22, RNA in situ) PMID:14681479
- Mtf1: (TS28, knock-in reporter) PMID:24194600
- Mtf2: (TS22, RNA in situ) PMID:14681479
- Mthfd1: (TS28, knock-in reporter) PMID:24194600
- Mthfd2: (TS22, RNA in situ) PMID:14681479
- Mthfr: (TS22, RNA in situ) PMID:14681479
- Mthfs: (TS22, RNA in situ) PMID:14681479
- Mthfsl: (TS22, RNA in situ) PMID:14681479
- Mtmr1: (TS22, RNA in situ) PMID:14681479
- Mtmr2: (TS22, RNA in situ) PMID:11867209
- Mtmr3: (TS22, RNA in situ) PMID:14681479; (TS28, knock-in reporter) PMID:24194600
- Mtmr6 (myotubularin related protein 6): (TS22, RNA in situ) PMID:14681479
- Mtmr7: (TS22, RNA in situ) PMID:14681479
- Mtpn: (TS22, RNA in situ) PMID:14681479
- Mtr: (TS22, RNA in situ) PMID:14681479
- Mupc: (TS22, RNA in situ) PMID:14681479
- Mvk: (TS22, RNA in situ) PMID:14681479
- Mxd1: (TS22, RNA in situ) PMID:14681479
- Myb: (TS24, RNA in situ) PMID:15226823
- Mylip: (TS22, RNA in situ) PMID:14681479; (TS28, knock-in reporter) PMID:24194600
- Myo1h: (TS28, knock-in reporter) PMID:24194600
- Myorg: (TS28, knock-in reporter) PMID:24194600
- Myot: (TS24, RNA in situ) PMID:11335118
- Nacc1: (TS24, immunohistochemistry) PMID:23922682
- Nagk: (TS28, knock-in reporter) PMID:24194600; (TS22, RNA in situ) PMID:14681479
- Nampt: (TS22, RNA in situ) PMID:14681479
- Nars1: (TS22, RNA in situ) PMID:14681479
- Naxe (NAD(P)HX epimerase): (TS28, knock-in reporter) PMID:24194600
- Nbr1: (TS28, knock-in reporter) PMID:24194600
- Ncald: (TS28, knock-in reporter) PMID:24194600
- Ncam1: (TS22, immunohistochemistry) PMID:15162517
- Ncam2: (TS22, RNA in situ) PMID:14681479
- Ncbp3: (TS28, knock-in reporter) PMID:24194600
- Ncoa6: (TS22, RNA in situ) PMID:14681479
- Ncor1: (TS22, RNA in situ) PMID:14681479
- Ndel1: (TS22, RNA in situ) PMID:14681479
- Ndn: (TS22, RNA in situ) PMID:14681479; (TS24, RNA in situ) PMID:15226823; 1 more
- Ndrg2: (TS22, RNA in situ) PMID:14681479
- Ndrg4: (TS28, knock-in reporter) PMID:24194600; (TS24, RNA in situ) PMID:15226823
- Ndst1: (TS22, RNA in situ) PMID:14681479
- Ndst4: (TS22, RNA in situ) PMID:14681479
- Ndufa1: (TS22, RNA in situ) PMID:14681479
- Ndufa10: (TS22, RNA in situ) PMID:14681479
- Ndufa12 (NADH:ubiquinone oxidoreductase subunit A12): (TS22, RNA in situ) PMID:14681479
- Ndufa5: (TS22, RNA in situ) PMID:14681479
- Ndufa6: (TS22, RNA in situ) PMID:14681479
- Ndufa7: (TS22, RNA in situ) PMID:14681479
- Ndufa8: (TS22, RNA in situ) PMID:14681479
- Ndufa9: (TS22, RNA in situ) PMID:14681479
- Ndufab1: (TS22, RNA in situ) PMID:14681479
- Ndufb10: (TS22, RNA in situ) PMID:14681479
- Ndufb6: (TS22, RNA in situ) PMID:14681479
- Ndufb8: (TS22, RNA in situ) PMID:14681479
- Ndufb9: (TS22, RNA in situ) PMID:14681479
- Ndufs1 (NADH:ubiquinone oxidoreductase core subunit S1): (TS22, RNA in situ) PMID:14681479
- Ndufs2: (TS22, RNA in situ) PMID:14681479
- Ndufs3: (TS22, RNA in situ) PMID:14681479
- Ndufs4: (TS22, RNA in situ) PMID:14681479
- Ndufs5: (TS22, RNA in situ) PMID:14681479
- Ndufv1 (NADH:ubiquinone oxidoreductase core subunit V1): (TS22, RNA in situ) PMID:14681479; (TS28, knock-in reporter) PMID:24194600
- Ndufv3 (NADH:ubiquinone oxidoreductase core subunit V3): (TS22, RNA in situ) PMID:14681479
- Nedd4: (TS28, knock-in reporter) PMID:24194600
- Nefh: (TS28, knock-in reporter) PMID:24194600; (TS28, immunohistochemistry) PMID:24717433
- Nefm: (TS17, immunohistochemistry) PMID:41803115; (TS17, immunohistochemistry) PMID:9449664; 5 more
- Negr1: (TS22, RNA in situ) PMID:14681479
- Nek6: (TS22, RNA in situ) PMID:14681479
- Nek7: (TS28, knock-in reporter) PMID:24194600; (TS22, RNA in situ) PMID:14681479
- Neo1: (TS22, RNA in situ) PMID:14681479
- Nes: (TS28, knock-in reporter) PMID:24194600
- Neurod1: (TS22, RNA in situ) PMID:14681479
- Neurod6: (TS22, RNA in situ) PMID:14681479
- Nf2: (TS22, RNA in situ) PMID:14681479
- Nfe2l2: (TS22, RNA in situ) PMID:14681479
- Nfia (nuclear factor I/A): (TS22, RNA in situ) PMID:14681479
- Nfix: (TS22, RNA in situ) PMID:14681479
- Nfrkb: (TS22, RNA in situ) PMID:14681479
- Ngf: (TS22, immunohistochemistry) PMID:8907554; (TS23, immunohistochemistry) PMID:8907554
- Ngfr: (TS22, RNA in situ) PMID:14681479; (TS28, knock-in reporter) PMID:24194600; 1 more
- Nhlh1 (nescient helix loop helix 1): (TS17, RNA in situ) PMID:10079519
- Nid2: (TS28, knock-in reporter) PMID:24194600
- Ninj1: (TS23, RNA in situ) PMID:21267068
- Nisch: (TS28, knock-in reporter) PMID:24194600
- Nkain4: (TS22, RNA in situ) PMID:14681479
- Nkx2-1: (TS22, RNA in situ) PMID:14681479
- Nkx2-4: (TS22, RNA in situ) PMID:14681479
- Nlk: (TS20, RNA in situ) PMID:9817915; (TS17, RNA in situ) PMID:9817915; 1 more
- Nme1: (TS23, RNA in situ) PMID:12383506; (TS22, RNA in situ) PMID:14681479
- Nme2: (TS22, RNA in situ) PMID:14681479
- Nme3: (TS23, RNA in situ) PMID:12383506
- Nme6: (TS22, RNA in situ) PMID:14681479
- Nme7: (TS22, RNA in situ) PMID:14681479
- Nmnat2: (TS22, RNA in situ) PMID:14681479
- Nnat: (TS24, RNA in situ) PMID:15226823
- Noa1: (TS20, RNA in situ) PMID:16380119
- Nol4l: (TS28, knock-in reporter) PMID:24194600
- Nop10: (TS28, knock-in reporter) PMID:24194600
- Nos3 (nitric oxide synthase 3, endothelial cell): (TS22, RNA in situ) PMID:14681479
- Notch1: (TS28, knock-in reporter) PMID:24194600
- Notch3: (TS22, RNA in situ) PMID:14681479
- Npepps: (TS22, RNA in situ) PMID:14681479
- Npr2: (TS22, RNA in situ) PMID:14681479
- Nptn: (TS28, knock-in reporter) PMID:24194600
- Nr1d1: (TS28, knock-in reporter) PMID:24194600
- Nr1d2: (TS22, RNA in situ) PMID:14681479
- Nr2c2: (TS28, knock-in reporter) PMID:24194600
- Nr2f2: (TS22, RNA in situ) PMID:14681479
- Nr2f6: (TS22, RNA in situ) PMID:14681479
- Nr4a1: (TS23, RNA in situ) PMID:21267068
- Nr6a1: (TS28, knock-in reporter) PMID:24194600
- Nras: (TS28, knock-in reporter) PMID:24194600
- Nrbp2: (TS28, knock-in reporter) PMID:24194600
- Nrcam (neuronal cell adhesion molecule): (TS22, RNA in situ) PMID:14681479
- Nrip1: (TS22, RNA in situ) PMID:14681479
- Nsd3: (TS28, knock-in reporter) PMID:24194600
- Nsdhl: (TS22, RNA in situ) PMID:14681479
- Nsf: (TS22, RNA in situ) PMID:14681479; (TS28, knock-in reporter) PMID:24194600
- Nsg2: (TS23, RNA in situ) PMID:21267068
- Nsun5: (TS28, knock-in reporter) PMID:24194600
- Nt5c2: (TS22, RNA in situ) PMID:14681479
- Nt5c3: (TS22, RNA in situ) PMID:14681479
- Nt5m (5',3'-nucleotidase, mitochondrial): (TS22, RNA in situ) PMID:14681479
- Ntan1: (TS22, RNA in situ) PMID:14681479
- Ntaq1: (TS28, knock-in reporter) PMID:24194600
- Ntf3: (TS22, RNA in situ) PMID:14681479
- Ntm: (TS22, RNA in situ) PMID:14681479
- Ntrk1: (TS28, knock-in reporter) PMID:24194600
- Ntrk3: (TS22, RNA in situ) PMID:14681479
- Nub1: (TS28, knock-in reporter) PMID:24194600
- Nudc: (TS22, RNA in situ) PMID:14681479
- Nudt2: (TS22, RNA in situ) PMID:14681479
- Nudt21: (TS22, RNA in situ) PMID:14681479
- Nudt5: (TS28, knock-in reporter) PMID:24194600
- Nudt9: (TS22, RNA in situ) PMID:14681479
- Nuf2: (TS22, RNA in situ) PMID:14681479
- Nup62: (TS28, knock-in reporter) PMID:24194600
- Nxn: (TS28, knock-in reporter) PMID:24194600
- Odc1: (TS22, RNA in situ) PMID:14681479; (TS28, knock-in reporter) PMID:24194600
- Ofcc1: (TS16, RNA in situ) PMID:19766735
- Ogdh: (TS22, RNA in situ) PMID:14681479
- Ogn: (TS28, knock-in reporter) PMID:24194600
- Ogt: (TS22, RNA in situ) PMID:14681479
- Oip5os1 (Opa interacting protein 5, opposite strand 1): (TS22, RNA in situ) PMID:29887379
- Onecut3: (TS22, RNA in situ) PMID:14681479
- Oprl1: (TS23, RNA in situ) PMID:21267068
- Optn: (TS22, RNA in situ) PMID:14681479
- Os9: (TS22, RNA in situ) PMID:14681479
- Otp: (TS22, RNA in situ) PMID:14681479
- Otub1: (TS28, knock-in reporter) PMID:24194600
- Otud4: (TS28, knock-in reporter) PMID:24194600
- Otud6b: (TS28, knock-in reporter) PMID:24194600
- Otx2: (TS22, RNA in situ) PMID:14681479
- Oxsm: (TS22, RNA in situ) PMID:14681479
- P2rx3: (TS19, immunohistochemistry) PMID:12351197; (TS17, immunohistochemistry) PMID:12351197; 1 more
- P2rx4: (TS28, knock-in reporter) PMID:24194600
- P3h4: (TS22, RNA in situ) PMID:14681479
- P4ha3: (TS22, RNA in situ) PMID:14681479
- Pafah1b1: (TS22, RNA in situ) PMID:14681479
- Pafah1b2 (platelet-activating factor acetylhydrolase, isoform 1b, subunit 2): (TS22, RNA in situ) PMID:14681479
- Pafah1b3: (TS22, RNA in situ) PMID:14681479
- Paics: (TS22, RNA in situ) PMID:14681479
- Pak1 (p21 (RAC1) activated kinase 1): (TS22, RNA in situ) PMID:14681479
- Palm: (TS23, RNA in situ) PMID:21267068
- Pank1: (TS22, RNA in situ) PMID:14681479
- Pank3 (pantothenate kinase 3): (TS22, RNA in situ) PMID:14681479; (TS28, knock-in reporter) PMID:24194600
- Pank4: (TS22, RNA in situ) PMID:14681479
- Papola (poly (A) polymerase alpha): (TS22, RNA in situ) PMID:14681479
- Pappa2: (TS22, RNA in situ) PMID:14681479
- Papss1 (3'-phosphoadenosine 5'-phosphosulfate synthase 1): (TS22, RNA in situ) PMID:14681479
- Paqr7: (TS28, knock-in reporter) PMID:24194600
- Pard3: (TS28, knock-in reporter) PMID:24194600
- Parp16: (TS28, knock-in reporter) PMID:24194600
- Parva: (TS22, RNA in situ) PMID:14681479
- Parvb: (TS22, RNA in situ) PMID:14681479
- Patz1: (TS22, RNA in situ) PMID:14681479
- Pax6: (TS22, RNA in situ) PMID:14681479
- Pax7: (TS22, RNA in situ) PMID:14681479
- Paxbp1: (TS22, RNA in situ) PMID:14681479
- Pbx3: (TS21, RNA in situ) PMID:16434237
- Pcbp3: (TS22, RNA in situ) PMID:12466854; (TS22, RNA in situ) PMID:14681479; 1 more
- Pcca: (TS22, RNA in situ) PMID:14681479
- Pcdh1 (protocadherin 1): (TS16, RNA in situ) PMID:18729229; (TS25, RNA in situ) PMID:18729229; 1 more
- Pcdh17: (TS22, RNA in situ) PMID:14681479
- Pcdh9: (TS28, knock-in reporter) PMID:24194600; (TS22, RNA in situ) PMID:14681479
- Pcdha: (TS22, RNA in situ) PMID:14681479
- Pcdhg: (TS22, RNA in situ) PMID:14681479
- Pcgf1: (TS28, knock-in reporter) PMID:24194600; (TS21, RNA in situ) PMID:11287196
- Pcid2: (TS24, RNA in situ) PMID:15226823
- Pck2: (TS22, RNA in situ) PMID:14681479
- Pcnx3: (TS28, knock-in reporter) PMID:24194600
- Pcp4: (TS22, RNA in situ) PMID:14681479
- Pcsk1: (TS22, RNA in situ) PMID:14681479
- Pcsk1n: (TS22, RNA in situ) PMID:14681479
- Pcsk5: (TS28, knock-in reporter) PMID:24194600
- Pcx (pyruvate carboxylase): (TS22, RNA in situ) PMID:14681479; (TS28, knock-in reporter) PMID:24194600
- Pcyox1: (TS22, RNA in situ) PMID:14681479
- Pcyt1b: (TS22, RNA in situ) PMID:14681479
- Pcyt2: (TS22, RNA in situ) PMID:14681479
- Pde10a: (TS22, RNA in situ) PMID:14681479
- Pde11a: (TS22, RNA in situ) PMID:14681479
- Pde1b: (TS22, RNA in situ) PMID:14681479
- Pde1c: (TS22, RNA in situ) PMID:14681479
- Pde2a: (TS22, RNA in situ) PMID:14681479
- Pde3b: (TS22, RNA in situ) PMID:14681479
- Pde4a: (TS22, RNA in situ) PMID:14681479
- Pde4b: (TS22, RNA in situ) PMID:14681479
- Pde4d: (TS22, RNA in situ) PMID:14681479
- Pde4dip: (TS22, RNA in situ) PMID:14681479
- Pde5a (phosphodiesterase 5A, cGMP-specific): (TS22, RNA in situ) PMID:14681479
- Pde6d: (TS22, RNA in situ) PMID:14681479
- Pde7a: (TS22, RNA in situ) PMID:14681479
- Pde8a: (TS28, knock-in reporter) PMID:24194600
- Pde9a: (TS22, RNA in situ) PMID:14681479
- Pdgfra: (TS22, RNA in situ) PMID:14681479
- Pdgfrb: (TS28, knock-in reporter) PMID:24194600
- Pdha1: (TS22, RNA in situ) PMID:14681479; (TS19, immunohistochemistry) PMID:7510589
- Pdha2: (TS22, RNA in situ) PMID:14681479
- Pdhb: (TS22, RNA in situ) PMID:14681479
- Pdhx (pyruvate dehydrogenase complex, component X): (TS22, RNA in situ) PMID:14681479
- Pdk3: (TS22, RNA in situ) PMID:14681479
- Pdpn: (TS28, knock-in reporter) PMID:24194600
- Pds5b: (TS22, RNA in situ) PMID:14681479
- Pdss2: (TS28, knock-in reporter) PMID:24194600
- Pdxk: (TS22, RNA in situ) PMID:14681479
- Pdxp (pyridoxal (pyridoxine, vitamin B6) phosphatase): (TS22, RNA in situ) PMID:14681479
- Pdzd8: (TS28, knock-in reporter) PMID:24194600
- Penk: (TS22, RNA in situ) PMID:14681479
- Per2: (TS22, RNA in situ) PMID:14681479
- Pes1: (TS28, knock-in reporter) PMID:24194600
- Pex14: (TS22, RNA in situ) PMID:14681479
- Pfdn6: (TS28, knock-in reporter) PMID:24194600
- Pfkfb2: (TS22, RNA in situ) PMID:14681479
- Pfkfb3: (TS22, RNA in situ) PMID:14681479
- Pfkfb4: (TS22, RNA in situ) PMID:14681479
- Pfkl: (TS22, RNA in situ) PMID:14681479
- Pfkm: (TS22, RNA in situ) PMID:14681479
- Pfkp: (TS22, RNA in situ) PMID:14681479; (TS22, RNA in situ) PMID:17626619
- Pgam1: (TS22, RNA in situ) PMID:14681479
- Pgam2: (TS22, RNA in situ) PMID:14681479
- Pgk1 (phosphoglycerate kinase 1): (TS22, RNA in situ) PMID:14681479; (TS23, RNA in situ) PMID:21267068
- Pglyrp3 (peptidoglycan recognition protein 3): (TS22, RNA in situ) PMID:14681479
- Pgm2l1: (TS22, RNA in situ) PMID:14681479
- Pgrmc1: (TS22, RNA in situ) PMID:14681479
- Pgs1: (TS22, RNA in situ) PMID:14681479
- Phb2: (TS22, RNA in situ) PMID:14681479
- Phc1: (TS22, RNA in situ) PMID:14681479
- Phf2 (PHD finger protein 2): (TS22, RNA in situ) PMID:14681479
- Phf24: (TS28, knock-in reporter) PMID:24194600
- Phf6: (TS26, immunohistochemistry) PMID:17698420; (TS20, immunohistochemistry) PMID:17698420
- Phkg2: (TS28, knock-in reporter) PMID:24194600
- Phox2a: (TS22, RNA in situ) PMID:14681479; (TS16, RNA in situ) PMID:7910552
- Phox2b: (TS22, RNA in situ) PMID:14681479; (TS15, immunohistochemistry) PMID:9374403
- Phpt1: (TS22, RNA in situ) PMID:14681479
- Phyh: (TS22, RNA in situ) PMID:14681479
- Pi4k2a: (TS22, RNA in situ) PMID:14681479
- Pi4ka: (TS22, RNA in situ) PMID:14681479
- Pibf1: (TS28, knock-in reporter) PMID:24194600
- Pigh: (TS28, knock-in reporter) PMID:24194600
- Pigk: (TS22, RNA in situ) PMID:14681479
- Pigo (phosphatidylinositol glycan anchor biosynthesis, class O): (TS22, RNA in situ) PMID:14681479
- Pigp: (TS22, RNA in situ) PMID:14681479
- Pigq: (TS28, knock-in reporter) PMID:24194600; (TS22, RNA in situ) PMID:14681479
- Pik3c2b: (TS22, RNA in situ) PMID:14681479
- Pik3ca: (TS22, RNA in situ) PMID:14681479
- Pik3cd: (TS22, RNA in situ) PMID:14681479
- Pink1: (TS28, knock-in reporter) PMID:24194600; (TS22, RNA in situ) PMID:14681479
- Pip4k2a: (TS22, RNA in situ) PMID:14681479
- Pip4k2c (phosphatidylinositol-5-phosphate 4-kinase, type II, gamma): (TS28, knock-in reporter) PMID:24194600
- Pip5k1a: (TS22, RNA in situ) PMID:14681479
- Pip5k1c: (TS28, knock-in reporter) PMID:24194600; (TS22, RNA in situ) PMID:14681479
- Pip5kl1: (TS22, RNA in situ) PMID:14681479
- Pisd: (TS22, RNA in situ) PMID:14681479
- Pitx2: (TS22, RNA in situ) PMID:14681479
- Pkd1: (TS28, knock-in reporter) PMID:24194600
- Pkia: (TS22, RNA in situ) PMID:14681479
- Pklr: (TS22, RNA in situ) PMID:14681479
- Pkm (pyruvate kinase, muscle): (TS22, RNA in situ) PMID:14681479
- Pkn1: (TS28, knock-in reporter) PMID:24194600
- Pla2g10: (TS22, RNA in situ) PMID:14681479
- Pla2g12a (phospholipase A2, group XIIA): (TS22, RNA in situ) PMID:14681479
- Pla2g15 (phospholipase A2, group XV): (TS22, RNA in situ) PMID:14681479
- Pla2g2f: (TS22, RNA in situ) PMID:14681479
- Pla2g3: (TS22, RNA in situ) PMID:14681479
- Pla2g4b: (TS22, RNA in situ) PMID:14681479
- Pla2g4e: (TS22, RNA in situ) PMID:14681479
- Pla2g5: (TS22, RNA in situ) PMID:14681479
- Pla2g7: (TS22, RNA in situ) PMID:14681479
- Plcb1 (phospholipase C, beta 1): (TS22, RNA in situ) PMID:14681479
- Plcb3: (TS22, RNA in situ) PMID:14681479
- Plcb4: (TS22, RNA in situ) PMID:14681479
- Plcd3: (TS22, RNA in situ) PMID:14681479
- Plcd4: (TS22, RNA in situ) PMID:14681479
- Plcg1: (TS22, RNA in situ) PMID:14681479
- Plcl2: (TS22, RNA in situ) PMID:14681479
- Plcxd2: (TS22, RNA in situ) PMID:14681479
- Plcz1 (phospholipase C, zeta 1): (TS22, RNA in situ) PMID:14681479
- Pld1: (TS22, RNA in situ) PMID:14681479
- Pld2: (TS22, RNA in situ) PMID:14681479
- Pld3: (TS22, RNA in situ) PMID:14681479
- Plekha3: (TS28, knock-in reporter) PMID:24194600
- Plekha4: (TS23, RNA in situ) PMID:21267068
- Plk2: (TS22, RNA in situ) PMID:14681479
- Plp1: (TS20, RNA in situ) PMID:9373029; (TS22, RNA in situ) PMID:9373029; 2 more
- Plpp1: (TS22, RNA in situ) PMID:14681479
- Plpp3: (TS28, knock-in reporter) PMID:24194600
- Plxna1: (TS22, RNA in situ) PMID:15661641
- Plxna2: (TS22, RNA in situ) PMID:15661641
- Plxna3: (TS22, RNA in situ) PMID:14681479; (TS22, RNA in situ) PMID:15661641
- Plxna4: (TS22, RNA in situ) PMID:15661641; (TS16, RNA in situ) PMID:12591607
- Plxnb1: (TS22, RNA in situ) PMID:14681479
- Plxnc1: (TS22, RNA in situ) PMID:14681479
- Pmel: (TS22, RNA in situ) PMID:14681479
- Pmepa1 (prostate transmembrane protein, androgen induced 1): (TS28, knock-in reporter) PMID:24194600
- Pmm1: (TS22, RNA in situ) PMID:14681479
- Pmpcb: (TS28, knock-in reporter) PMID:24194600
- Pnck: (TS22, RNA in situ) PMID:14681479
- Pnp: (TS22, RNA in situ) PMID:14681479
- Pnpo: (TS22, RNA in situ) PMID:14681479
- Pnrc1: (TS22, RNA in situ) PMID:14681479
- Podxl: (TS22, RNA in situ) PMID:14681479
- Podxl2: (TS26, RNA in situ) PMID:15953540; (TS20, RNA in situ) PMID:15953540; 2 more
- Pofut2: (TS22, RNA in situ) PMID:14681479
- Pold2: (TS28, knock-in reporter) PMID:24194600
- Pole4 (polymerase (DNA-directed), epsilon 4 (p12 subunit)): (TS22, RNA in situ) PMID:14681479
- Polr1d: (TS22, RNA in situ) PMID:14681479
- Polr1e: (TS22, RNA in situ) PMID:14681479
- Polr1g: (TS28, knock-in reporter) PMID:24194600
- Polr2b: (TS22, RNA in situ) PMID:14681479
- Polr2e (polymerase (RNA) II (DNA directed) polypeptide E): (TS22, RNA in situ) PMID:14681479
- Polr2i: (TS22, RNA in situ) PMID:14681479
- Polr2j: (TS22, RNA in situ) PMID:14681479
- Polr2l: (TS22, RNA in situ) PMID:14681479
- Polr3d: (TS22, RNA in situ) PMID:14681479
- Polr3h: (TS22, RNA in situ) PMID:14681479
- Pom121 (nuclear pore membrane protein 121): (TS28, knock-in reporter) PMID:24194600
- Pomc: (TS21, RNA in situ) PMID:29316344
- Pomgnt1: (TS22, RNA in situ) PMID:14681479
- Pon2: (TS28, knock-in reporter) PMID:24194600
- Por: (TS22, RNA in situ) PMID:14681479
- Postn: (TS28, knock-in reporter) PMID:24194600
- Pou3f1: (TS22, RNA in situ) PMID:14681479
- Ppef1: (TS25, RNA in situ) PMID:9817915; (TS20, RNA in situ) PMID:9817915; 1 more
- Ppip5k2: (TS28, knock-in reporter) PMID:24194600
- Ppox: (TS22, RNA in situ) PMID:14681479
- Ppp1r26: (TS28, knock-in reporter) PMID:24194600
- Ppp1r35: (TS28, knock-in reporter) PMID:24194600
- Ppp1r9b: (TS28, knock-in reporter) PMID:24194600
- Ppp2ca: (TS22, RNA in situ) PMID:14681479
- Ppp2cb: (TS21, immunohistochemistry) PMID:23462102; (TS28, knock-in reporter) PMID:24194600
- Ppp2r1a: (TS22, RNA in situ) PMID:14681479
- Ppt1: (TS22, RNA in situ) PMID:14681479
- Ppt2: (TS28, knock-in reporter) PMID:24194600
- Prc1: (TS22, RNA in situ) PMID:14681479
- Prdm12: (TS22, RNA in situ) PMID:14681479
- Prdm4: (TS28, knock-in reporter) PMID:24194600
- Prdx1 (peroxiredoxin 1): (TS22, RNA in situ) PMID:14681479
- Prdx2: (TS22, RNA in situ) PMID:14681479
- Prdx3: (TS22, RNA in situ) PMID:14681479
- Primpol (primase and polymerase (DNA-directed)): (TS28, knock-in reporter) PMID:24194600
- Prkab1 (protein kinase, AMP-activated, beta 1 non-catalytic subunit): (TS28, knock-in reporter) PMID:24194600
- Prkab2: (TS28, knock-in reporter) PMID:24194600
- Prkaca: (TS22, RNA in situ) PMID:14681479
- Prkacb: (TS22, RNA in situ) PMID:14681479
- Prkag2: (TS22, RNA in situ) PMID:14681479
- Prkar1b (protein kinase, cAMP dependent regulatory, type I beta): (TS22, RNA in situ) PMID:14681479
- Prkca: (TS22, RNA in situ) PMID:14681479
- Prkcsh (protein kinase C substrate 80K-H): (TS28, knock-in reporter) PMID:24194600
- Prkcz (protein kinase C, zeta): (TS22, RNA in situ) PMID:14681479
- Prkn: (TS22, RNA in situ) PMID:14681479
- Prmt2 (protein arginine N-methyltransferase 2): (TS15, RNA in situ) PMID:12466855; (TS22, RNA in situ) PMID:14681479
- Prnp (prion protein): (TS24, RNA in situ) PMID:1353438
- Prodh2: (TS22, RNA in situ) PMID:14681479
- Prpf40a (pre-mRNA processing factor 40A): (TS22, RNA in situ) PMID:14681479
- Prpf6: (TS28, knock-in reporter) PMID:24194600
- Prune2: (TS22, RNA in situ) PMID:14681479
- Psap: (TS22, RNA in situ) PMID:14681479
- Psat1: (TS22, RNA in situ) PMID:14681479
- Psen1 (presenilin 1): (TS28, knock-in reporter) PMID:24194600
- Pskh1: (TS28, knock-in reporter) PMID:24194600
- Psmc3: (TS22, RNA in situ) PMID:14681479
- Ptbp2: (TS22, RNA in situ) PMID:14681479
- Ptcd3: (TS28, knock-in reporter) PMID:24194600
- Ptch2: (TS28, knock-in reporter) PMID:24194600
- Ptdss1: (TS22, RNA in situ) PMID:14681479
- Ptges2: (TS22, RNA in situ) PMID:14681479
- Ptk7: (TS28, knock-in reporter) PMID:24194600
- Ptms (parathymosin): (TS28, knock-in reporter) PMID:24194600
- Ptn: (TS24, immunohistochemistry) PMID:7867507
- Ptpn22 (protein tyrosine phosphatase, non-receptor type 22 (lymphoid)): (TS23, RNA in situ) PMID:21267068
- Ptprd: (TS22, RNA in situ) PMID:14681479
- Ptprm: (TS22, RNA in situ) PMID:14681479
- Ptprt: (TS22, RNA in situ) PMID:14681479
- Ptpru: (TS22, RNA in situ) PMID:14681479
- Pts: (TS28, knock-in reporter) PMID:24194600; (TS22, RNA in situ) PMID:14681479
- Pttg1ip: (TS22, RNA in situ) PMID:14681479
- Pura: (TS22, RNA in situ) PMID:14681479
- Pvalb: (TS22, RNA in situ) PMID:14681479
- Pygb: (TS22, RNA in situ) PMID:14681479
- Qdpr: (TS22, RNA in situ) PMID:14681479
- Qsox1: (TS27, immunohistochemistry) PMID:18034316; (TS24, immunohistochemistry) PMID:18034316; 1 more
- Qtrt1: (TS22, RNA in situ) PMID:14681479
- Rab11fip5: (TS28, knock-in reporter) PMID:24194600
- Rab23: (TS28, knock-in reporter) PMID:24194600
